Organism: Homo sapiens
Source: Harmonizome
Gene-disease associations curated from genetic association studies

## ghrelin receptor
disease cluster belonging to disease group normalvariation (Genetic Association Database)
Genes: GHSR

## double homozygosity for receptor polymorphisms of platelet gpia and gpiiia
disease cluster belonging to disease group other (Genetic Association Database)
Genes: ITGA2, ITGB3

## dopamine d2 receptor density; monoamine metabolite concentrations
disease cluster belonging to disease group neurological (Genetic Association Database)
Genes: TFAP2B

## glucocorticoid sensitivity
disease cluster belonging to disease group metabolic (Genetic Association Database)
Genes: NR3C1

## il-1 receptor antagonist phenotype/metabolic traits
disease cluster belonging to disease group metabolic (Genetic Association Database)
Genes: IL1B, IL1RN

## soluble il-6 receptor
disease cluster belonging to disease group unknown (Genetic Association Database)
Genes: IL6R

## hyperactive surface receptor
disease cluster belonging to disease group other (Genetic Association Database)
Genes: GP1BA

## iron-regulatory proteins
disease cluster belonging to disease group metabolic (Genetic Association Database)
Genes: PCSK7, SLC17A1, TMPRSS6

## il-1 receptor antagonst phenotype/metabolic traits
disease cluster belonging to disease group metabolic (Genetic Association Database)
Genes: IL1A

## achilles tendon xanthomas
disease cluster belonging to disease group other (Genetic Association Database)
Genes: LDLR

## achilles tendon injuries
disease cluster belonging to disease group unknown (Genetic Association Database)
Genes: TNC

## perinatal mortality
disease cluster belonging to disease group other (Genetic Association Database)
Genes: EPHX1, GSTP1

## alzheimer disease; essential tremor
disease cluster belonging to disease group neurological (Genetic Association Database)
Genes: PPP2R2B

## severe trauma. mortality
disease cluster belonging to disease group other (Genetic Association Database)
Genes: SERPINE1

## mortality in the elderly
disease cluster belonging to disease group unknown (Genetic Association Database)
Genes: IL6

## mortality in haemodialysis patients
disease cluster belonging to disease group hematological (Genetic Association Database)
Genes: MMP1, MMP3

## dementia but not cardiovascular mortality
disease cluster belonging to disease group cardiovascular (Genetic Association Database)
Genes: APOE

## cerebral aging
disease cluster belonging to disease group aging (Genetic Association Database)
Genes: PRNP

## essential tremor;
A movement disorder that causes involuntary tremors, especially in the hands. It occurs alone without other neurological signs and symptoms. (Human Disease Ontology, DOID_4990)
Genes: DRD3, HNMT, LINGO1

## tongue neoplasms
Genes: TP53

## tongue diseases
disease cluster belonging to disease group unknown (Genetic Association Database)
Genes: LDLR

## hepatitis
Genes: CCL16, CYP2E1, HLA-DRB1, NAT1

## death, sudden
Genes: ACADM, CASQ2, KCNQ1, SCN5A

## bronchiectasis; respiratory tract infections
disease cluster belonging to disease group unknown (Genetic Association Database)
Genes: HLA-A, HLA-B, HLA-DQA1, HLA-DQB1, HLA-DRB1

## cholesterol, hdl; cholesterol, ldl
disease cluster belonging to disease group metabolic (Genetic Association Database)
Genes: COMT, CYP1A1, CYP1A2, CYP3A4, SCARB1, UCP1

## bone mineralization
disease cluster belonging to disease group metabolic (Genetic Association Database)
Genes: IL6

## bone neoplasms; hearing loss; osteosarcoma
disease cluster belonging to disease group cancer (Genetic Association Database)
Genes: ERCC1, ERCC2, ERCC4, ERCC5, XPA, XPC

## prostate cancer ; breast cancer
disease cluster belonging to disease group cancer (Genetic Association Database)
Genes: GNRH1, GNRHR, IGF1, IGFBP1, IGFBP3, VDR

## abruptio placentae;
A placenta disease that is characterized by separation of the placental lining from the uterus of the mother. (Human Disease Ontology, DOID_9667)
Genes: RFC1

## anxiety disorder; alcohol abuse
disease cluster belonging to disease group psych (Genetic Association Database)
Genes: SLC6A4


Collection: GAD Gene-Disease Associations
